GO term: H1-4K26 methyltransferase activity
Species: Rattus norvegicus
Database: Gene Ontology annotations
Description: Catalysis of the reaction: S-adenosyl-L-methionine + histone H1-4 L-lysine (position 26) = S-adenosyl-L-homocysteine + histone H1-4 N6-methyl-L-lysine (position 26).
Identifier: GO:0140189
Parent terms: is a histone H1 methyltransferase activity
Aspect: molecular function
Evidence codes: ISO sequence orthology

Genes annotated directly (1):
- Ehmt2 (euchromatic histone lysine methyltransferase 2): enables, ISO
